GO Biological Process Annotations 2023
Organism: Homo sapiens
Source: Harmonizome
curated annotations of genes with biological processes

ALOX12B (regulation of mucus secretion; Any process that modulates the frequency, rate or extent of the regulated release of mucus from a cell or a tissue. (Gene Ontology, GO_0070255))
LCT (quercetin metabolic process)
E2F7, E2F8, HAND1, PLK4, SOX15 (trophoblast giant cell differentiation; The process in which a relatively unspecialized cell acquires specialized features of a trophoblast giant cell of the placenta. Trophoblast giant cells are the cell of the placenta that line the maternal decidua. (Gene Ontology, GO_0060707))
EGR2 (rhombomere 5 morphogenesis)
AOC1, DDO, SRR (D-amino acid metabolic process; The chemical reactions and pathways involving D-amino acids, the D-enantiomers of amino acids. (Gene Ontology, GO_0046416))
LIAS (lipoate biosynthetic process; The chemical reactions and pathways resulting in the formation of lipoate, 1,2-dithiolane-3-pentanoate, the anion derived from lipoic acid. (Gene Ontology, GO_0009107))
SLC25A42 (AMP transport; The directed movement of AMP, adenosine monophosphate, into, out of or within a cell, or between cells, by means of some agent such as a transporter or pore. (Gene Ontology, GO_0080121))
FNTA (positive regulation of tubulin deacetylation; Any process that increases the frequency, rate or extent of tubulin deacetylation. Tubulin deacetylation is the removal of an acetyl group from a protein amino acid. (Gene Ontology, GO_0090044))
MESP1, SHOX2 (cardiac pacemaker cell differentiation; The process in which a relatively unspecialized cell acquires specialized features of a pacemaker cell. Pacemaker cells are specialized cardiomyocytes that are responsible for regulating the timing of heart contractions. (Gene Ontology, GO_0060920))
GPT2 (alanine metabolic process; The chemical reactions and pathways involving alanine, 2-aminopropanoic acid. (Gene Ontology, GO_0006522))
EARS2 (glutamyl-tRNA aminoacylation; The process of coupling glutamate to glutamyl-tRNA, catalyzed by glutamyl-tRNA synthetase. In tRNA aminoacylation, the amino acid is first activated by linkage to AMP and then transferred to either the 2'- or the 3'-hydroxyl group of the 3'- adenosine residue of the tRNA. (Gene Ontology, GO_0006424))
NSG1 (neurotransmitter receptor cycle)
HMGCL, HMGCLL1, IVD, MCCC1, MCCC2 (leucine catabolic process; The chemical reactions and pathways resulting in the breakdown of leucine, 2-amino-4-methylpentanoic acid. (Gene Ontology, GO_0006552))
GBA1, GBA2, GBA3 (glucosylceramide catabolic process; The chemical reactions and pathways resulting in the breakdown of glucosylceramides, any compound formed by the replacement of the glycosidic hydroxyl group of a cyclic form of glucose by a ceramide group. (Gene Ontology, GO_0006680))
ELAVL4, LARP4B, METTL16, RBM24, TENT4A, TENT4B (regulation of 3'-UTR-mediated mRNA stabilization)
PAX6 (pancreatic A cell development; The process whose specific outcome is the progression of a pancreatic A cell over time, from its formation to the mature structure. A pancreatic A cell is a cell in the pancreas that secretes glucagon. (Gene Ontology, GO_0003322))
SLC2A1, SLC2A10, SLC2A3, SLC2A5, SLC5A1, SLC5A2 (hexose import across plasma membrane)
HAND1 (cardiac right ventricle formation; The developmental process pertaining to the initial formation of a right cardiac ventricle from unspecified parts. (Gene Ontology, GO_0003219))
CRB2, RORB, RP1, THY1, USH1C (retinal cone cell differentiation)
ARL13B, ATP1B2, CEND1, CTNNA2 (hindbrain radial glia guided cell migration; The radially directed movement of a cell along radial glial cells in the hindbrain. Radial migration refers to a directed movement from the internal ventricular area to the outer surface of the hindbrain. (Gene Ontology, GO_0021932))
COX10, COX15 (heme A biosynthetic process; The chemical reactions and pathways resulting in the formation of heme a, a derivative of heme found in cytochrome aa3. (Gene Ontology, GO_0006784))
FOXE3, SOX11 (regulation of lens epithelial cell proliferation; Any process that modulates the frequency, rate or extent of lens epithelial cell proliferation. (Gene Ontology, GO_2001109))
G6PD, HEATR3, ZBTB7A (erythrocyte maturation; A developmental process, independent of morphogenetic (shape) change, that is required for an erythrocyte to attain its fully functional state. (Gene Ontology, GO_0043249))
PNP, SORD (deoxyinosine catabolic process)
BIN1, CHRNB2, SUMO1 (negative regulation of action potential; Any process that stops, prevents, or reduces the frequency, rate or extent of action potential creation, propagation or termination. This typically occurs via modulation of the activity or expression of voltage-gated ion channels. (Gene Ontology, GO_0045759))
ABCA7, ALOX15, TREM2 (regulation of engulfment of apoptotic cell; Any process that modulates the frequency, rate or extent of engulfment of apoptotic cell. (Gene Ontology, GO_1901074))
GPM6B, NOS1, SNCA (negative regulation of neurotransmitter uptake; Any process that stops, prevents, or reduces the frequency, rate or extent of the directed movement of a neurotransmitter into a neuron or glial cell. (Gene Ontology, GO_0051581))
CD300A, CD300LF, CD84, ENPP3, FER, MILR1 (negative regulation of mast cell activation; Any process that stops, prevents, or reduces the frequency, rate, or extent of mast cell activation. (Gene Ontology, GO_0033004))
OTUD4, PARK7, UBXN1 (regulation of protein K48-linked deubiquitination; Any process that modulates the frequency, rate or extent of protein K48-linked deubiquitination. (Gene Ontology, GO_1903093))
HDAC1, HDAC2 (hair follicle placode formation; The developmental process in which a hair placode forms. An hair follicle placode is a thickening of the ectoderm that will give rise to the hair follicle bud. (Gene Ontology, GO_0060789))
